Organism: Homo sapiens
Source: Enrichr library DisGeNET
Set type: genes associated with a disease
Resource: https://www.disgenet.org

Genes (17):
- SPIB (Spi-B transcription factor)
- LYST (lysosomal trafficking regulator)
- TNPO3 (transportin 3)
- TRAF3IP2 (TRAF3 interacting protein 2)
- IL12RB1 (interleukin 12 receptor subunit beta 1)
- VPS13B (vacuolar protein sorting 13 homolog B)
- CLEC7A (C-type lectin domain containing 7A)
- TNFSF15 (TNF superfamily member 15)
- CARD9 (caspase recruitment domain family member 9)
- MMEL1 (membrane metalloendopeptidase like 1)
- POU2AF1 (POU class 2 homeobox associating factor 1)
- POLR2A (RNA polymerase II subunit A)
- DOCK8 (dedicator of cytokinesis 8)
- IRF5 (interferon regulatory factor 5)
- IL17RC (interleukin 17 receptor C)
- RNA28SN5 (RNA, 28S ribosomal N5)
- IL12A (interleukin 12A)

Set: Onychomycosis
